Organism: Homo sapiens
Source: ChEA3 tissue library, osteoblast
Content: genes co-expressed with the factor in samples of this tissue

Co-expressed genes (300):
MAGEA11 AC097711.1 OR2B2 RPRML KCNG3 MCIDAS CKMT1A HPCAL4 HOXB4 OTX1 PIK3AP1 FAM169A CKMT1B GABRD CGN ARAP2 TLX1 MEIOB RP11-350O14.18 DCAF12L1 MTND2P4 DEFA11P COL2A1 HMGB3P6 SOWAHA
S100A11P2 RASGRF1 NLRP3 ARHGAP40 CPVL CLPSL2 VAMP8 SSU72L1 KPNA2 DNM1P28 SOX15 DEFA8P CTD-2108O9.4 LARGE2 CSAG3 DUSP4 IL2RB SLC10A4 RP11-284B18.3 MERTK NUP210 BCAN FGFR4 AC092570.4 HERC5
NFE2L3 SEMA3G NEK2P2 ST8SIA6 ARL6IP1 KRT18P17 NCAPD2 OR2T8 SNRNP200 TIMM8BP2 AC007559.1 AC010655.1 BNIP3P7 CCL15-CCL14 CT476828.11 CT476828.22 ENPP7P7 MEMO1P5 RP11-501H19.2 RP5-996D20.3 GAPDHP57 GPR15LG MTND4LP3 CFAP144 TOP2A
KCNJ4 EID1 ELK2BP PM20D2 FANCI DDX60 RP11-113D6.3 AP1M2 OAS3 DIPK1B TRBV20OR9-2 XRCC6 RP11-101P17.15 ART2P RP11-725G5.3 MSLN RP11-383F6.1 RP11-74K11.1 NEK2P4 PRKCQ VXN ROBO4 XRCC5 PLS1 CAMSAP3
ABI3 MGAT5B RP11-872D17.8 DEFA9P CORO7 PGAM4 RP4-771M4.2 PKN3 EXOC6 HOXB9 LEMD1 TMEM255A TIE1 MASTL DENND1C NUP107 LRPPRC CTC-457E21.5 RPS17P11 SBK2 TP73 MAGEA12 IFIT1B KLRC4 ERLEC1P1
CHRM4 SCN5A HOXB3 IRF5 HNRNPK CTSLP6 TMCC3 PRPF8 ERCC3 FLT4 NPFFR2 SYCP2L CTD-2318O12.1 RP11-408I18.9 TUBA1B NDC1 CACNG6 WNK2 NUP155 NKX2-4 PCNAP3 RP11-815J4.7 MYRF RBBP4 LAP3
PTMA EHD4 SLC38A3 GYG2 C1QL4 RTN4R ECT2 HOXB8 MYBL2 KIF2C NUP160 MYBPC2 BEND4 RP11-507D14.4 ARHGAP19 PKM CEP85 AP000936.5 HOXB5 ZDHHC22 PRG2 CD207 DPY19L2P1 CRYGD SACK1D
GABRQ NCAPH BUB1 HOXB6 LYPD6 SLC37A4 PHF7 VPS33A CADM4 UCP2 TPX2 RP11-19J5.1 RP11-318K12.3 IL9RP3 VN1R12P RPA1 NGFR HID1 DMBT1 NUSAP1 MTCO2P19 ACER2 SYCE2 RHPN2 SOX21
NUP93 ADAM11 TIMELESS RP5-862P8.2 TDRKH EFTUD2 TSPAN33 TUBB4B MACROH2A1 SLITRK3 TDRD7 EZR TMPO POLR2B RP11-255E6.5 EIF1P2 FOXA3 ACTN2 KIF23 HASPIN ACTB SPAG5 LIG1 KIF4A UCP1
AVPR2 MTMR8 NHLH2 NEMP1 GRIP1 SEPTIN3 MEGF10 OR2W3 HS3ST5 UNG RBBP7 RFWD3 PLK1 ZYG11A CAPSL CLDN5 TRGV3 POU4F2 RP11-736N17.11 DNAAF3 DEPDC1B TNNC1 CDC23 SFRP5 RP1-302G2.5
IFNLR1 ULK4P3 NUP188 RAD21 RACGAP1 MCM2 WT1 DOK7 TCF15 PRRT4 GAPDH NRGN CHRNB1 NKX2-1 NUDT21 L1CAM RP11-395G17.1 ARRB1 EEF1A1 TAC3 RIGI FMNL1 NPBWR1 LMNB1 FANCG
NPY5R MSH2 CCNB1 NSD2 MX1 NUP85 PARP1 NRARP MICB BUB1B F11R SLC4A11 NUP205 MAP3K9 DDX12P KCNAB3 AURKB FAM177A1P1 HDAC3 CKM ACTC1 RP11-259G18.3 GRIK5 UBA2 GABRA3

Transcription factor: ZNF705G (zinc finger protein 705G)
